AMPH (Homo sapiens): relations recorded in curated interaction databases

AMPH interacts with AAGAB (IntAct/BioGRID) [PMID 28514442, 33961781]; AP1B1 (IntAct/BioGRID/HPRD) [PMID 9280305, 10931822, 28514442, 33961781]; AP1G1 (BioGRID) [PMID 14973137]; AP2A1 (IntAct/BioGRID) [PMID 12057195, 28514442, 33961781]; AP2A2 (IntAct/BioGRID/HPRD) [PMID 8552632, 9280305, 28514442, 33961781]; AP2B1 (IntAct/BioGRID) [PMID 10748223, 28514442, 33961781]; AP2M1 (IntAct/BioGRID/HPRD) [PMID 17762867, 28514442, 33961781]; AP2S1 (IntAct/BioGRID) [PMID 28514442, 33961781]; ARL16 (IntAct/BioGRID) [PMID 25416956, 31515488, 32296183]; ATN1 (IntAct) [PMID 32814053]; BIN1 (IntAct/BioGRID/HPRD) [PMID 9315708, 9348539, 17762867, 28514442, 31413325, 33961781 and 1 more]; BIN2 (IntAct/BioGRID) [PMID 28514442, 33961781]; CABIN1 (BioGRID) [PMID 10931822]; CACNG2 (HPRD) [PMID 10931822]; CALM1 (BioGRID) [PMID 27093085]; CALM2 (BioGRID) [PMID 27093085]; CALM3 (BioGRID) [PMID 27093085]; CDK1 (HPRD) [PMID 11113134]; CDK5 (BioGRID/HPRD) [PMID 11113134, 17419807]; CDK5R1 (BIND/BioGRID/HPRD) [PMID 11113134, 34018922]; CEP63 (IntAct) [PMID 31413325]; CLIP4 (IntAct/BioGRID) [PMID 28514442, 33961781]; CLTB (HPRD) [PMID 17762867]; CLTC (BioGRID/HPRD) [PMID 9280305, 9603201, 10748223]; DENND1A (HPRD) [PMID 17762867].
AMPH interacts with DEUP1 (IntAct/BioGRID) [PMID 25416956]; DGUOK (BioGRID) [PMID 26186194, 33961781]; DNAAF2 (BioGRID) [PMID 26186194, 33961781]; DNM1 (IntAct/BioGRID/HPRD) [PMID 9148966, 9280305, 9341169, 9348539, 10542231, 10899172 and 5 more]; DNM2 (IntAct/BioGRID/HPRD) [PMID 10542231, 15834155, 16696976]; DNM3 (IntAct) [PMID 10542231]; DYRK1A (BioGRID) [PMID 16733250]; EGFR (IntAct/BioGRID) [PMID 27956147]; EPN1 (HPRD) [PMID 17762867]; EPS15 (HPRD) [PMID 17762867]; GLUL (BioGRID) [PMID 33961781]; GPM6A (BioGRID) [PMID 33961781]; HAX1 (BioGRID) [PMID 26186194, 33961781]; ICAM1 (BioGRID) [PMID 9388246]; ITSN1 (BioGRID) [PMID 21712076]; ITSN2 (BioGRID) [PMID 22558309]; KHDRBS1 (BioGRID) [PMID 22745667]; LGMN (BioGRID) [PMID 34018922]; MANEA (BioGRID) [PMID 16733250]; MAPK6 (IntAct/BioGRID) [PMID 21900206]; MAPT (IntAct/BioGRID) [PMID 23399914, 35063084]; NECAP1 (HPRD) [PMID 17762867]; NECAP2 (HPRD) [PMID 17762867]; NPAS2 (BIND) [PMID 14737190]; NUFIP1 (BioGRID) [PMID 26186194, 33961781].
AMPH interacts with PLD1 (BioGRID) [PMID 10764771]; PLD2 (BioGRID/HPRD) [PMID 10764771]; PPP3CA (IntAct/BioGRID) [PMID 32296183]; PPP3CC (IntAct/BioGRID) [PMID 25416956]; PROP1 (IntAct) [PMID 23732115]; PTK2 (BioGRID) [PMID 12558988]; REPS1 (BioGRID) [PMID 20946875]; REPS2 (BioGRID) [PMID 18647389]; RIN3 (IntAct) [PMID 31413325]; SGIP1 (BioGRID) [PMID 20946875]; SH3GL2 (BioGRID/HPRD) [PMID 9315708, 9341169]; SH3GLB1 (HPRD) [PMID 12456676]; SNAP91 (HPRD) [PMID 17762867]; SYN1 (BioGRID/HPRD) [PMID 10899172]; SYNJ1 (IntAct/BioGRID/HPRD) [PMID 9341169, 10542231, 17762867]; SYNM (BioGRID) [PMID 8552632, 10748223, 17437541]; TERF1 (IntAct/BioGRID) [PMID 21044950]; TNK2 (BioGRID) [PMID 19144635]; TP73 (BioGRID) [PMID 11709703]; UBC (BioGRID) [PMID 17244534]; VTN (BioGRID/HPRD) [PMID 12565847].